Gene set: Liver_cancer_stem_cell
Species: Homo sapiens
Database: Enrichr library Jensen TISSUES
Set type: genes or proteins expressed in a tissue or cell type
Resource: http://tissues.jensenlab.org/

Genes (11):
DCLRE1B, EXO1, HSA-LET-7I-3P, HSA-MIR-148B-5P, HSA-MIR-200A-5P, HSA-MIR-34C-3P, HSA-MIR-548C-5P, IFT88, MBD3, RPRD1B, TCIM
